# Other abnormality of urination

Organism: Homo sapiens
Source: Enrichr library PheWeb 2019
Set type: genes mapped to variants associated with a trait
Resource: http://pheweb.sph.umich.edu/

Genes (21):
AC092850.1 AMY1C ANGPT2 AVPR1A DAPK3 DSCAM IGSF21 MCPH1 OR2B11 PCDH20 PLXNA2 PPEF1 PTPRD RBMXL2 RRAGC SH3GL2 SKAP2 TP53 TPO TSLIG3A UFM1
